Phenotype: abnormal branchial basket morphology
Species: Xenopus laevis
Database: Xenbase phenotype annotations
Description: Any unspecified morphological anomaly of the branchial basket, such as, for example, abnormal shape or colour.
Identifier: XPO:0102795
Synonyms: abnormal morphology of branchial basket

Genes whose perturbation gives this phenotype (5):
- dstn.S (destrin, actin depolymerizing factor S homeolog): morpholino injection PMID:38825188
- serpine2.S (serpin peptidase inhibitor, clade E (nexin, plasminogen activator inhibitor type 1), member 2 S homeolog): morpholino injection PMID:38634469
- dstn.L (destrin, actin depolymerizing factor L homeolog): morpholino injection PMID:38825188
- serpine2.L (serpin peptidase inhibitor, clade E (nexin, plasminogen activator inhibitor type 1), member 2 L homeolog): morpholino injection PMID:38634469
- otud3.L (OTU deubiquitinase 3 L homeolog): morpholino injection PMID:36503125
